Compound: POTASSIUM PERCHLORATE
Species: Homo sapiens
Database: DSigDB
Evidence: approved drug, PubChem bioassay activity

Targets (1):
- ESR1 (estrogen receptor 1): Potency 57.097 uM
